Compounds and their targets, DGIdb
Organism: Homo sapiens

Tetra-hydro-pyrazolopyrazine derivative 1: GRM5 (TTD)
STX-107: GRM5 (TTD)
2-(substituted ethynyl)quinoline derivative 3: GRM5 (TTD)
6-aryl-imidazopyridine and 6-aryl-triazolopyridine carboxamide analog 2: GRM5 (TTD)
Bicarboxylic and tricarboxylic ethynyl derivative 3: GRM5 (TTD)
Bicyclic heteroaryl carboxamide analog 1: GRM5 (TTD)
Bicyclic heteroaryl carboxamide analog 3: GRM5 (TTD)
Diazepinone derivative 2: GRM5 (TTD)
Ethynyl compound 1: GRM5 (TTD)
Ethynyl compound 6: GRM5 (TTD)
Heterocyclic derivative 1: GRM5 (TTD)
Heterocyclic derivative 2: GRM5 (TTD)
Heterocyclic derivative 3: GRM5 (TTD)
Imidazopyridine and triazolopyridine compound 4: GRM5 (TTD)
Pyrazolopyrimidine derivative 4: GRM5 (TTD)
Pyrazolopyrimidine derivative 5: GRM5 (TTD)
Pyrazolopyrimidine derivative 6: GRM5 (TTD)
Pyrrolidine derivative 1: GRM5 (TTD)
Pyrrolidine derivative 4: GRM5 (TTD)
Pyrrolidine derivative 5: GRM5 (TTD)
Tetra-hydro-oxazolopyridine derivative 6: GRM5 (TTD)
Tetra-hydro-pyrazolopyrazine derivative 3: GRM5 (TTD)
MK-3328: GRM5 (TTD)
Bicarboxylic and tricarboxylic ethynyl derivative 1: GRM5 (TTD)
Bicyclic heteroaryl carboxamide analog 2: GRM5 (TTD)
Central azetidine derivative 2: GRM5 (TTD)
Ethynyl compound 3: GRM5 (TTD)
Ethynyl compound 4: GRM5 (TTD)
Imidazopyridine and triazolopyridine compound 2: GRM5 (TTD)
N-alkylamide derivative 2: GRM5 (TTD)
PMID28067079-Compound-97: GRM5 (TTD)
PMID28067079-Compound-98: GRM5 (TTD)
Pyrazolopyrimidine derivative 1: GRM5 (TTD)
Pyridine derivative 13: GRM5 (TTD)
Pyridine derivative 14: GRM5 (TTD)
Tetra-hydro-oxazolopyridine derivative 3: GRM5 (TTD)
Tetra-hydro-pyrazolopyrazine derivative 4: GRM5 (TTD)
ADX10059: GRM5 (TTD, TdgClinicalTrial)
CHPG: GRM5 (agonist; GuideToPharmacology)
[3H]M-MPEP: GRM5 (inhibitor, modulator; GuideToPharmacology)
